Disease: X-linked dystonia-parkinsonism
Species: Mus musculus
Database: Alliance of Genome Resources disease annotations
Description: A focal dystonia that is characterized by parkinsonism that is frequently accompanied by focal dystonia and progresses to generalized dystonia that has material basis in X-linked recessive inheritance of SVA retrotransposon insertion in the intron of the TATA-box binding protein associated factor 1 gene (TAF1) on chromosome Xq13.1.
Identifier: DOID:0090057
Synonyms: DYT3; Lubag; Lubag Syndrome; Torsion Dystonia-Parkinsonism, Filipino Type; XDP; X-Linked Dystonia-Parkinsonism Syndrome
Parent terms: is a focal dystonia; is a X-linked recessive disease
Evidence codes: IEA electronic annotation

Associated genes (1):
- Taf1 (TATA-box binding protein associated factor 1): implicated via orthology, IEA based on TAF1 (Hsa)
